Organism: Homo sapiens
Source: miEAA, miRBase Seed family mature

microRNAs (1):
- hsa-miR-4433b-5p

microRNA set: UGUCCCA
